Organism: Homo sapiens
Source: miEAA, miRTarBase mature

microRNAs (6):
- hsa-miR-6841-5p
- hsa-miR-144-3p
- hsa-miR-6755-5p
- hsa-miR-101-3p
- hsa-miR-139-5p
- hsa-miR-548c-3p

microRNA set: NANOGNB
